pattern specification process
Danio rerio, FishEnrichr library Phenotype GeneRIF Predicted zscore

Set type: genes predicted for the term from their co-expression with genes already linked to it

Genes (95):
- ackr3b (atypical chemokine receptor 3b)
- actl6a (actin like 6A)
- ajuba (ajuba LIM protein)
- akap12b (A-kinase anchoring protein 12b)
- alcamb (activated leukocyte cell adhesion molecule b)
- amotl2a (angiomotin like 2a)
- apela (apelin receptor early endogenous ligand)
- arf1 (ARF GTPase 1)
- barx1 (BARX homeobox 1)
- bmp2b (bone morphogenetic protein 2b)
- bms1 (BMS1 ribosome biogenesis factor)
- boc (BOC cell adhesion associated, oncogene regulated)
- cdkn1ca (cyclin dependent kinase inhibitor 1Ca)
- cdx4 (caudal type homeobox 4)
- crabp2b (cellular retinoic acid binding protein 2, b)
- ctcf (CCCTC-binding factor (zinc finger protein))
- cxcl12b (C-X-C motif chemokine ligand 12b)
- ddx39ab (DExD-box helicase 39Ab)
- dld (deltaD)
- dlx2a (distal-less homeobox 2a)
- dlx3b (distal-less homeobox 3b)
- dlx5a (distal-less homeobox 5a)
- dpy30 (dpy-30 histone methyltransferase complex regulatory subunit)
- dvl2 (dishevelled segment polarity protein 2)
- ednraa (endothelin receptor type Aa)
- efnb2b (ephrin B2b)
- elavl1a (ELAV like RNA binding protein 1a)
- ephb4b (eph receptor B4b)
- esco2 (establishment of sister chromatid cohesion N-acetyltransferase 2)
- etv4 (ETS variant transcription factor 4)
- fbl (fibrillarin rRNA 2'-O-methyltransferase)
- fgf3 (fibroblast growth factor 3)
- fgfr1a (fibroblast growth factor receptor 1a)
- foxa3 (forkhead box A3)
- foxc1a (forkhead box C1a)
- foxd3 (forkhead box D3)
- foxi1 (forkhead box i1)
- frem1b (Fras1 related extracellular matrix 1b)
- fzd7a (frizzled class receptor 7a)
- fzd7b (frizzled class receptor 7b)
- gar1 (GAR1 ribonucleoprotein)
- gata5 (GATA binding protein 5)
- gata6 (GATA binding protein 6)
- gpc4 (glypican 4)
- gsc (goosecoid)
- gspt1l (G1 to S phase transition 1, like)
- hdac1 (histone deacetylase 1)
- her1 (hairy-related 1)
- her8a (hairy-related 8a)
- hes1 (hes family bHLH transcription factor 1)
- hes3 (hes family bHLH transcription factor 3)
- hey1 (hes related family bHLH transcription factor with YRPW motif 1)
- hspb1 (heat shock protein family B (small) member 1)
- id1 (inhibitor of DNA binding 1, HLH protein)
- ism1 (isthmin 1)
- lamb1a (laminin subunit beta 1a)
- lfng (LFNG O-fucosylpeptide 3-beta-N-acetylglucosaminyltransferase)
- lft1 (lefty1)
- meox1 (mesenchyme homeobox 1)
- metap2b (methionyl aminopeptidase 2b)
- myf5 (myogenic factor 5)
- ncaph (non-SMC condensin I complex, subunit H)
- net1 (neuroepithelial cell transforming 1)
- nog1 (noggin 1)
- nom1 (nucleolar protein with MIF4G domain 1)
- nop10 (NOP10 ribonucleoprotein homolog (yeast))
- noto (notochord homeobox)
- nrarpa (NOTCH regulated ankyrin repeat protein a)
- nucleolin (nucleolin multifunctional protein)
- pard6gb (par-6 family cell polarity regulator gamma b)
- pax9 (paired box 9)
- pcdh18b (protocadherin 18b)
- pes1 (pescadillo ribosomal biogenesis factor 1)
- plod1a (procollagen-lysine, 2-oxoglutarate 5-dioxygenase 1a)
- rad21a (RAD21 cohesin complex component a)
- rbmx (RNA binding motif protein X-linked)
- ror2 (receptor tyrosine kinase-like orphan receptor 2)
- ryk (receptor like tyrosine kinase)
- sae1 (SUMO1 activating enzyme subunit 1)
- sall4 (spalt-like transcription factor 4)
- selenoh (selenoprotein H)
- sfrp1a (secreted frizzled-related protein 1a)
- slc43a1a (solute carrier family 43 member 1a)
- smarca4a (SWI/SNF related BAF chromatin remodeling complex subunit ATPase 4a)
- smo (smoothened, frizzled class receptor)
- snai1a (snail family zinc finger 1a)
- snu13b (SNU13 homolog, small nuclear ribonucleoprotein b (U4/U6.U5))
- ssrp1a (structure specific recognition protein 1a)
- tdgf1 (teratocarcinoma-derived growth factor 1)
- vangl2 (VANGL planar cell polarity protein 2)
- wls (Wnt ligand secretion mediator)
- wnt5b (wingless-type MMTV integration site family, member 5b)
- yap1 (Yes1 associated transcriptional regulator)
- ybx1 (Y box binding protein 1)
- znf503 (zinc finger protein 503)
